# constitutional

Organism: Homo sapiens
Source: Harmonizome dataset GeneRIF Biological Term Annotations
Set type: biological term
Association: gene-biological term associations from literature-supported statements describing functions of genes
Measurement: association by literature curation

Genes (39):
- AGT (angiotensinogen)
- ATM (ATM serine/threonine kinase)
- BRAF (B-Raf proto-oncogene, serine/threonine kinase)
- BRCA1 (BRCA1 DNA repair associated)
- GATA4 (GATA binding protein 4)
- GHRL (ghrelin and obestatin prepropeptide)
- GHSR (growth hormone secretagogue receptor)
- GNRHR (gonadotropin releasing hormone receptor)
- IGF1 (insulin like growth factor 1)
- IGFALS (insulin like growth factor binding protein acid labile subunit)
- IKZF1 (IKAROS family zinc finger 1)
- IL10 (interleukin 10)
- IL6 (interleukin 6)
- IRAK4 (interleukin 1 receptor associated kinase 4)
- JAK2 (Janus kinase 2)
- KMT2A (lysine methyltransferase 2A)
- LEP (leptin)
- MDM2 (MDM2 proto-oncogene)
- MLH1 (mutL homolog 1)
- MORF4L1 (mortality factor 4 like 1)
- MRTFA (myocardin related transcription factor A)
- NF2 (NF2, moesin-ezrin-radixin like (MERLIN) tumor suppressor)
- NKX2-5 (NK2 homeobox 5)
- NOD2 (nucleotide binding oligomerization domain containing 2)
- NPY (neuropeptide Y)
- PPARG (peroxisome proliferator activated receptor gamma)
- PRKAG2 (protein kinase AMP-activated non-catalytic subunit gamma 2)
- PTCH1 (patched 1)
- PTEN (phosphatase and tensin homolog)
- PTH (parathyroid hormone)
- RB1 (RB transcriptional corepressor 1)
- RUNX1 (RUNX family transcription factor 1)
- SELE (selectin E)
- SMARCB1 (SWI/SNF related BAF chromatin remodeling complex subunit B1)
- SYT14 (synaptotagmin 14)
- TSC1 (TSC complex subunit 1)
- TSC2 (TSC complex subunit 2)
- UIMC1 (ubiquitin interaction motif containing 1)
- WT1 (WT1 transcription factor)
